# Cobblestone Lissencephaly

Organism: Homo sapiens
Source: Harmonizome dataset DisGeNET Gene-Disease Associations
Set type: disease
Association: gene-disease associations curated from genetic association studies
Measurement: genetic association by data aggregation from genome-wide association and other genetic association studies

Genes (23):
ADGRG1, AQP1, B3GALNT2, B3GNT1, CRPPA, DAG1, FKRP, FKTN, GMPPB, LAMB1, LARGE1, POMGNT1, POMGNT2, POMK, POMT1, POMT2, RIC8A, RXYLT1, TMTC3, TPR, TUBB3, ZIC3, ZIC5

Link: https://www.disgenet.org/browser/0/1/0/C0431376
